FIS1 (Homo sapiens): relations recorded in MSigDB transcription factor motif sets

FIS1 has its expression controlled by FOXF2; GABPA; GABPB2; REPIN1; SP1; TCF3.